Structure: larval abdominal lch5 neuron
Species: Drosophila melanogaster
Database: Alliance of Genome Resources curated wild-type expression
Description: Neuron of abdominal lateral pentascolopidial chordotonal organ lch5. Five of these exist per abdominal lateral pentascolopidial chordotonal organ, numbered 1 to 5 in an anterior to posterior direction (Merritt and Whitington, 1994). Fasciculates with the intersegmental nerve.
Identifier: FBbt:00002019
Synonyms: lch5 neuron
Parent terms: is a larval intersegmental nerve sensory neuron; is a larval abdominal intersegmental nerve neuron; is a primary neuron; is a larval abdominal nerve sensory neuron; is a larval chordotonal neuron; is a abdominal sensory neuron
Child terms with annotated genes: larval abdominal 1 lch5 neuron (1); larval abdominal lch5-2/4 neuron (1)

Genes expressed here (15):
- CG5359 (uncharacterized protein): (larval stage, in situ reporter) PMID:15137945
- Cirl (Calcium-independent receptor for alpha-latrotoxin): (wandering third instar larval stage, in situ reporter) PMID:25937282; (third instar larval stage, in situ reporter) PMID:28784204
- Dnah3 (dynein, axonemal, heavy chain 3): (adult stage, in situ reporter) PMID:26608786
- Dnai2 (dynein, axonemal, intermediate chain 2): (adult stage, in situ reporter) PMID:26608786
- fd3F (forkhead domain 3F): (embryonic stage 13, RNA in situ) PMID:21283833; (embryonic stage 14, RNA in situ) PMID:21283833; 1 more
- futsch (futsch): (embryonic stage 14, immunohistochemistry) PMID:15296748; (embryonic stage 16, immunohistochemistry) PMID:15296748; 3 more
- iav (inactive): (third instar larval stage, in situ reporter) PMID:21931740; (third instar larval stage, in situ reporter) PMID:24204935; 1 more
- Ih (I[[h]] channel): (third instar larval stage, in situ reporter) PMID:22314484
- nan (nanchung): (embryonic stage 16, in situ reporter) PMID:12819662
- nompC (no mechanoreceptor potential C): (larval stage, in situ reporter) PMID:20696376; (third instar larval stage, in situ reporter) PMID:24204935; 3 more
- Oseg2 (Outer segment 2): (larval stage, in situ reporter) PMID:15137945
- Rfx (Rfx): (embryonic stage 16, RNA in situ) PMID:10767550; (embryonic stage 14, RNA in situ) PMID:10767550; 1 more
- rho (rhomboid): (embryonic stage, in situ reporter) PMID:11171397
- Root (Rootletin): (late embryonic stage, immunohistochemistry) PMID:26483560
- shep (alan shepard): (wandering third instar larval stage, immunohistochemistry) PMID:26271810

Further genes annotated to more specific terms (2):
- Dnaaf3 (Dynein axonemal assembly factor 3)
- lov (jim lovell)
